Organism: Homo sapiens
Source: MSigDB 2026.2.Hs, GO biological process

Members (9):
- CHRNA7 (cholinergic receptor nicotinic alpha 7 subunit)
- IGF2BP1 (insulin like growth factor 2 mRNA binding protein 1)
- NRP1 (neuropilin 1)
- PHACTR1 (phosphatase and actin regulator 1)
- PTN (pleiotrophin)
- SEMA3A (semaphorin 3A)
- SULT4A1 (sulfotransferase family 4A member 1)
- TAOK2 (TAO kinase 2)
- ZNF365 (zinc finger protein 365)

Gene list: GOBP_DENDRITE_ARBORIZATION
dendrite arborization
Exact source: GO:0140059
